Organism: Homo sapiens
Source: RegNetwork

Targets (1):
- IL1B (interleukin 1 beta)

Regulator: SUGP1 (SURP and G-patch domain containing 1)
